Organism: Mus musculus
Source: Alliance of Genome Resources disease annotations
Evidence codes: IEA electronic annotation; TAS traceable author statement

Associated genes (4):
- Sptb (spectrin beta, erythrocytic): implicated via orthology, IEA based on β-Spec (Dme)
- Sptbn1 (spectrin beta, non-erythrocytic 1): implicated via orthology, IEA based on β-Spec (Dme)
- Sptbn2 (spectrin beta, non-erythrocytic 2): implicated, TAS (Sptbn2<tm1Mjac>) PMID:20371805; TAS (Sptbn2<Gt(XK442)Byg>) PMID:20231455 | implicated via orthology, IEA based on SPTBN2 (Hsa), β-Spec (Dme)
- Sptbn4 (spectrin beta, non-erythrocytic 4): implicated via orthology, IEA based on β-Spec (Dme)

Shown not to apply (1):
- Sptbn2 : not implicated, TAS (Sptbn2<tm1Mjac>) PMID:20603325

Disease: spinocerebellar ataxia 5
An autosomal dominant cerebellar ataxia that is characterized by the early-onset of cerebellar signs and eye movement abnormalities with a very slow disease progression, and has material basis in mutation in the SPTBN2 gene.
Identifier: DOID:0050882
Synonyms: SCA5; spinocerebellar ataxia type 5
Parent terms: is a autosomal dominant cerebellar ataxia
